keloids
Homo sapiens, Harmonizome dataset GeneRIF Biological Term Annotations

Presence of one or more keloids. A keloid is a sharply elevated, irregularly shaped, progressively enlarging scar resulting from formation of excessive amounts of collagen in the dermis during connective tissue repair. (Human Phenotype Ontology, HP_0010562)

Set type: biological term
Association: gene-biological term associations from literature-supported statements describing functions of genes
Measurement: association by literature curation

Genes (27):
TNC, STAT3, HLA-A, HLA-DQB1, TGFB1I1, TGFB1, TIMP2, TP53, PTGS2, HLA-B, MMP2, SMAD7, TIMP3, APOL1, VEGFA, SMAD3, HLA-DRB1, TNFSF12, TP63, SMAD6, FAP, POSTN, MYH9, MIR199A1, HLA-DQA1,
AKT1, MMP9
